microRNA set: mir-105
Organism: Sus scrofa
Source: miEAA, miRBase Family precursor

microRNAs (2):
ssc-mir-105-1, ssc-mir-105-2
